Organism: Homo sapiens
Source: Harmonizome dataset GO Biological Process Annotations 2015
Set type: biological process

Genes (8):
PKD1L3, NOX1, ASIC2, SLC9A1, CHP1, RAB11B, RAB11FIP5, PKD2L1

Gene set: cellular response to acidic ph
Any process that results in a change in state or activity of a cell (in terms of movement, secretion, enzyme production, gene expression, etc.) as a result of a pH stimulus with pH < 7. pH is a measure of the acidity or basicity of an aqueous solution. (Gene Ontology, GO_0071468)
Link: http://amigo.geneontology.org/amigo/term/GO:0071468
